RPL32P18 (Homo sapiens): relations recorded in curated interaction databases

RPL32P18 interacts with CEP250 (BioGRID) [PMID 23443559].